# ZNF16 (zinc finger protein 16)

Organism: Homo sapiens
Source: ChEA3 tissue library, urinary
Content: genes co-expressed with the factor in samples of this tissue

Co-expressed genes (300):
RP11-586D19.1, CHST6, LYRM4, ATCAY, FAAP24, C12orf43, MRPL48, ZNHIT3, PAAF1, LRTOMT, PTGES3L, TMEM266, SKA1, TLCD3B, NKAP, RP11-111M22.2, ZNF843, DRAXIN, TRUB2, NME6, ORC6, DNAAF1, SLC26A8, FAM221A, CEP41,
ZBTB8B, FRRS1L, SLC19A4P, KCTD19, ZNF273, NANOGP1, SVOP, PIGL, PRR19, CHEK2, KRT42P, RP11-270M14.1, OPRD1, EFCAB11, SPMIP5, MPIG6B, MPLKIP, PCDHA9, RTBDN, BEND2, CTB-134H23.3, MED18, RBM22P2, GOSR1, SNIP1,
HINFP, TCF23, CCDC27, DMC1, KIR3DX1, NUDCD2, SV2C, CHRNB4, P2RX5-TAX1BP3, KCNA7, DFFA, TTYH1, OR7D2, FAM227A, ESCO2, ZNF556, MTPAP, ZSCAN2, DPF2, AP4S1, CA14, ZNF829, ZNF674, MTO1, BCAS4,
PABIR3, NSRP1, KNOP1, FERRY3, RP11-307A17.2, AZU1, ELOCP33, ZNF765, ZNF726, RP11-266L9.1, CFAP107, ZNF20, C1orf167, CRIPTO3, XAGE5, TERB1, ZNF793, RP11-339B9.1, NLRP12, ZKSCAN3, NOS2P3, RP11-570L14.1, SPATA33, TCEANC2, METTL2A,
CEACAM8, FCF1, ZNF620, LRRD1, CASP16P, LCTL, SLC5A5, RP11-809N15.3, DAND5, SDHAF4, RNF222, NUBPL, ZNF70, XPNPEP3, CTRC, ZNF665, MORN3, CRX, ADGRD2, C5AR2, C3orf62, PRSS40A, CA6, CIBAR1P2, CTC-539A10.7,
DFFB, ZNF490, ZNF169, IZUMO2, TLCD2, PRR3, RPAIN, C17orf75, MYOZ3, RP11-77H9.1, CDHR4, ASB18, PRLHR, ZNF567, BLOC1S6, CNBD2, GMEB1, TSSC2, SLC24A4, UQCRHL, DNAAF10, DHODH, ZNF714, ZBTB8A, TSLIG3C,
MOGAT3, QTRT2, ACTR3B, RP11-58E21.1, FBXO48, ZNF716, BMPR1A, C2orf81, CENPL, ACBD7, HAMP, MRPS17P1, SLC27A5, CTCFL, ZNF549, ZNF677, NPFFR1, TTC16, ZNF26, AL354828.1, IHO1, ZNF570, IFT22, EIF4E, CIDECP1,
TMEM239, ZNF425, CTD-2521M24.4, PIF1, HMGB1P8, BRDT, ZBTB3, ZNF738, SLIRP-OT1, SAG, NARF, STKLD1, WDR31, AC105339.1, SPATS2, CIMIP5, COX6B2, A1BG, COX18, TMEM236, CTD-2206N4.4, PSPN, LINC02210, GFOD2, SLC13A5,
ZNF250, IARS2P1, FRMPD2, PSMG4, BCL2L14, RP11-286N22.8, CEP76, MS4A10, CPT1C, GPR82, CCDC127, ZNF383, MOCS3, ZNF329, RPS6P20, COL20A1, DDX25, METTL16, GTF2IP11, RAD51D, COA7, C2orf92, TAF8, TBC1D27P, TUBD1,
ZNF382, RP11-331G2.6, ZNF584, SLC52A1, POLN, RP11-15G8.1, RP11-310N16.1, OR51E2, TRPC5, CSTL1, CYP2B7P, ZNF774, ECT2L, ZNF835, AACS, GRM6, METTL21A, RBM28, TMEM68, UBXN2A, GFI1B, GPR12, COPS7B, RPL29P25, TDRD12,
RP11-566K19.12, RPS6KA5, SNRNP35, WFDC8, PANO1, GRM4, GNRHR2, DMBT1L1, GINS4, LLNLF-187D8.1, CCDC81, HAUS8, ISG20L2, MEIOC, MED9, ATP1B4, ARHGEF39, CINP, ZNF286B, RNFT2, CERS5, RP11-624J6.2, RP3-499B10.3, RSPH10B, DNAJC24,
ABHD1, ZNF599, TMEM170A, TAS2R4, CTD-3105H18.14, PMCHL1, DCDC1, ZNF788P, SNRPD1, LRRC57, CLVS1, MTND2P12, AC025335.1, AP006285.1, AP006285.2, WBP2NL, FBXO27, PRR23C, DNAJC5B, CTD-3006G17.2, CCDC73, ZNF8, SCAI, OTUD6A, FLJ42102
